# nucleotide-excision repair factor 3 complex

Organism: Candida albicans SC5314
Source: Gene Ontology annotations
Aspect: cellular component
Evidence codes: IBA biological aspect of ancestor; ISA sequence alignment

One of several protein complexes involved in nucleotide-excision repair; possesses endodeoxynuclease and DNA helicase activities. In S. cerevisiae, it is composed of Rad2p and the core TFIIH-Ssl2p complex (core TFIIH is composed of Rad3p, Tfb1p, Tfb2p, Ssl1p, Tfb4p and Tfb5p. Note that Ssl2p is also called Rad25p).

Genes annotated directly (2):
- CAALFM_CR02970CA (TFIIH/NER complex ATPase/helicase subunit): part of, IBA
- RAD2 (ssDNA endodeoxyribonuclease): part of, ISA PMID:18667577

Identifier: GO:0000112
Synonyms: NEF3 complex
Parent terms: is a nucleotide-excision repair complex
